Embryonal carcinoma
Homo sapiens, Enrichr library Rare Diseases AutoRIF ARCHS4 Predictions

Set type: genes associated with a disease
Resource: https://amp.pharm.mssm.edu/geneshot/

Genes (200):
ABL1, ACIN1, AHCY, ALDH18A1, ALYREF, AP3D1, APH1A, ARHGAP11A, ARHGEF16, ATAD3A, ATXN2L, BAG6, BSG, BUB1B, CAD, CARM1, CCAR2, CCNA2, CCT7, CDC20, CDC25A, CDCA5, CHERP, CLDN6, CLUH,
CNOT1, CSE1L, CTNNA1, DAG1, DAZAP1, DCAF15, DDB1, DDX54, DHX37, E2F1, EEF2, EIF3A, EIF3B, EIF3C, EIF4G1, EIF4H, EIF5A, EPHB4, ERF, ESPL1, ETF1, F11R, FBXL19, FGFR4, FOXM1,
FRAS1, FUBP3, FUS, FZD7, G3BP1, GANAB, GATAD2A, GCN1, GLDC, GTF3C1, H2AX, HASPIN, HCFC1, HDGF, HEATR1, HNRNPA2B1, HNRNPA3, HNRNPAB, HNRNPF, HNRNPL, HNRNPM, HNRNPU, HNRNPUL1, HSPD1, HYOU1,
ICMT, IGF2BP1, ILF3, INCENP, IPO5, IPO7, IQGAP3, KDM5C, KHSRP, KIF20A, KIFC1, KPNB1, LAPTM4B, LARP1, LMNB1, LMNB2, LONP1, LRPPRC, LRRC59, LSR, MAZ, MCM2, MCM3, MCM4, MCM5,
MLEC, MMP15, MOGS, MYBBP1A, MYBL2, NAA50, NACC1, NCAPD2, NCAPG2, NECTIN2, NELFB, NOMO1, NONO, NOP9, NT5DC2, NUP153, NUP205, PAICS, PARP1, PDIA4, PDIA6, PES1, PFAS, PGAM1, PHRF1,
PLCB3, PLK1, PODXL, POLD1, POM121, PPM1G, PPRC1, PRKCSH, PRPF19, PRPF8, PRRC2A, PSMD3, PTBP1, RAD23B, RANGAP1, RAVER1, RBPMS2, RCC2, RFWD3, RRP1B, SAE1, SEC61A1, SENP3, SEPHS1, SEPTIN9,
SERBP1, SHMT2, SLC16A1, SLC1A5, SLC39A1, SLC39A14, SLC39A7, SLC4A2, SLC7A1, SMARCD1, SMG5, SMPD4, SND1, SPAG5, SPINDOC, SREBF2, SRRT, SRSF1, SSRP1, STIP1, STK24, STRN4, SUPT6H, SURF4, SZRD1,
TCF3, TEAD2, TEAD4, TENT5B, TICRR, TJP2, TKT, TM9SF4, TMPO, TPX2, TRAF7, TRIM28, TRIM71, U2AF2, UBFD1, UPF1, VARS1, VAV2, VCP, WDR5, WWC2, XPO1, YBX1, ZBTB12, ZDHHC5
